# congenital nonspherocytic hemolytic anemia 5

Organism: Xenopus laevis
Source: Alliance of Genome Resources disease annotations
Evidence codes: IEA electronic annotation

A congenital nonspherocytic hemolytic anemia that has material basis in homozygous or compound heterozygous mutation in the HK1 gene, which encodes a form of hexokinase, on chromosome 10q22.

Associated genes (2):
- hk1.S (hexokinase 1 S homeolog): implicated via orthology, IEA based on HK1 (Hsa)
- hk1.L (hexokinase 1 L homeolog): implicated via orthology, IEA based on HK1 (Hsa)

Identifier: DOID:0051006
Synonyms: CNSHA5; HEMOLYTIC ANEMIA DUE TO HEXOKINASE DEFICIENCY; Hexokinase Deficiency Hemolytic Anemia; Nonspherocytic Hemolytic Anemia, due to Hexokinase Deficiency
Parent terms: is a autosomal recessive disease; is a congenital nonspherocytic hemolytic anemia; is a inherited metabolic disorder
